central retinal vein occlusion
Mus musculus, Alliance of Genome Resources disease annotations

An obstruction occurring within the central retinal vein, which is the sole venous drainage source of the retina.

Identifier: DOID:2450
Synonyms: central retinal vein thrombosis; CRVO; CRVT
Parent terms: is a retinal vein occlusion
Evidence codes: IEA electronic annotation

Associated genes (2):
- Proc (protein C): implicated via orthology, IEA based on PROC (Hsa)
- Serpinf1 (serine (or cysteine) peptidase inhibitor, clade F, member 1): marker via orthology, IEA based on Serpinf1 (Rno)
